negative regulation of cytokine production
Gallus gallus, Gene Ontology annotations

Any process that stops, prevents, or reduces the rate of production of a cytokine.

Identifier: GO:0001818
Synonyms: down regulation of cytokine biosynthetic process; down regulation of cytokine production; down-regulation of cytokine biosynthetic process; down-regulation of cytokine production; downregulation of cytokine biosynthetic process; downregulation of cytokine production
Parent terms: is a regulation of cytokine production; is a negative regulation of gene expression; is a negative regulation of multicellular organismal process
Regulates: negatively regulates cytokine production
Child terms with annotated genes: negative regulation of cytokine production involved in immune response (7); negative regulation of type I interferon production (19); negative regulation of chemokine production (5); negative regulation of hepatocyte growth factor production (1); negative regulation of type II interferon production (8); negative regulation of interleukin-1 production (10); negative regulation of interleukin-10 production (4); negative regulation of interleukin-12 production (4); negative regulation of interleukin-13 production (2); negative regulation of interleukin-17 production (6); negative regulation of interleukin-2 production (9); negative regulation of interleukin-23 production (2); negative regulation of interleukin-4 production (1); negative regulation of interleukin-5 production (1); negative regulation of interleukin-6 production (15); negative regulation of interleukin-8 production (6); negative regulation of transforming growth factor beta production (4); negative regulation of fibroblast growth factor production (1); negative regulation of cytokine production involved in inflammatory response (12); negative regulation of tumor necrosis factor superfamily cytokine production (24); negative regulation of vascular endothelial growth factor production (1)
Aspect: biological process
Evidence codes: IEA electronic annotation; ISS sequence or structural similarity

Genes annotated directly (1):
- N4BP1 (NEDD4 binding protein 1): involved in, IEA; ISS

Genes annotated directly: involved in, IEA (10):
A0A8V0ZRY6, CIDEA, FFAR4, GPNMB, HDAC9, IL10, LGR4, NFKB1, NPTN, SYT11

Further genes annotated to more specific terms (89):
TSKU PIBF1 TGFB2 FOXJ1 GHRL AKAP8 GAS6 NAV3 JAK2 TRAIP CHRNA7 MUL1 ARG2 ZFPM1 MPHOSPH8 SIGIRR IL12B NCKAP1L PDCD4 RARA IRF2 GPATCH3 IL12A MORC4 PTPRC
CHID1 TBX21 UFD1 HDAC7 DLL1 RAC1 CD34 ANXA1 DHX58 TNFAIP3 PPHLN1 ADCY7 HOMER2 PTPN22 REL FXR1 POMC HMOX1 IL33R TGFB3 ZC3H12A A0A8V0YXK2 PTPRS C1QTNF3 BCL6
INFG FN1 A0A8V0YZH6 APPL2 GATA6 TGFBR2 ABCD2 WDR62 FURIN TRAF3IP1 APOA1 KLHL22 CUL3 C1QBP LOC107051449 PTPN6 C6orf106 PPM1B GHSR RBX1 CPTP IGF1 INHBB THBS1 MC1R
SARS1 NLRC3 SERPINB1 CTPS1 A0A8V0YHD2 LAPTM5 ADIPOQ CMKLR1 RGCC MACIR YY2 TNFRSF21 TLR4 CACTIN
